microRNA set: WP45 G1 to S cell cycle control
Species: Homo sapiens
Database: miEAA, miRWalk Pathways mature

microRNAs (212):
hsa-let-7a-5p, hsa-let-7b, hsa-let-7b-5p, hsa-let-7c, hsa-let-7c-5p, hsa-let-7e-5p, hsa-let-7f-5p, hsa-let-7g-5p, hsa-let-7i-5p, hsa-miR-1-3p, hsa-miR-100-5p, hsa-miR-101-3p, hsa-miR-101-5p, hsa-miR-103a-3p, hsa-miR-106a-5p, hsa-miR-106b-5p, hsa-miR-107, hsa-miR-10a-5p, hsa-miR-10b-5p, hsa-miR-1180-3p, hsa-miR-122-5p, hsa-miR-1226-3p, hsa-miR-1229-3p, hsa-miR-124-3p, hsa-miR-125a-5p,
hsa-miR-125b-5p, hsa-miR-126-3p, hsa-miR-1260b, hsa-miR-128-3p, hsa-miR-1285-3p, hsa-miR-129-5p, hsa-miR-1296-5p, hsa-miR-1301-3p, hsa-miR-1303, hsa-miR-130b-3p, hsa-miR-130b-5p, hsa-miR-132-3p, hsa-miR-135a-5p, hsa-miR-137-3p, hsa-miR-138-5p, hsa-miR-141-3p, hsa-miR-143-3p, hsa-miR-145-5p, hsa-miR-146a-5p, hsa-miR-146b-5p, hsa-miR-148a-3p, hsa-miR-149-3p, hsa-miR-149-5p, hsa-miR-150-5p, hsa-miR-151a-3p,
hsa-miR-151a-5p, hsa-miR-155-5p, hsa-miR-15a-5p, hsa-miR-15b-5p, hsa-miR-16-1-3p, hsa-miR-16-5p, hsa-miR-17-5p, hsa-miR-181a-5p, hsa-miR-181b-5p, hsa-miR-182-5p, hsa-miR-183-5p, hsa-miR-185-5p, hsa-miR-186-5p, hsa-miR-18a-3p, hsa-miR-18a-5p, hsa-miR-18b-5p, hsa-miR-190a-5p, hsa-miR-191-5p, hsa-miR-1914-5p, hsa-miR-192-5p, hsa-miR-193a-3p, hsa-miR-193b-3p, hsa-miR-195-5p, hsa-miR-196a-5p, hsa-miR-197-3p,
hsa-miR-19a-3p, hsa-miR-19b-1-5p, hsa-miR-19b-3p, hsa-miR-200a-3p, hsa-miR-200b-3p, hsa-miR-200c-3p, hsa-miR-203a-3p, hsa-miR-205-5p, hsa-miR-206, hsa-miR-208a-3p, hsa-miR-208b-3p, hsa-miR-20a-5p, hsa-miR-20b-5p, hsa-miR-21-5p, hsa-miR-210-3p, hsa-miR-212-3p, hsa-miR-214-3p, hsa-miR-215-5p, hsa-miR-218-5p, hsa-miR-22-3p, hsa-miR-221-3p, hsa-miR-222-3p, hsa-miR-223-3p, hsa-miR-23b-3p, hsa-miR-24-3p,
hsa-miR-25-3p, hsa-miR-26a-5p, hsa-miR-26b-5p, hsa-miR-27a-3p, hsa-miR-27b-3p, hsa-miR-28-5p, hsa-miR-296-3p, hsa-miR-296-5p, hsa-miR-298, hsa-miR-299-5p, hsa-miR-29a-3p, hsa-miR-29b-3p, hsa-miR-29c-3p, hsa-miR-301a-3p, hsa-miR-302a-3p, hsa-miR-302b-3p, hsa-miR-302c-3p, hsa-miR-302d-3p, hsa-miR-30a-3p, hsa-miR-30a-5p, hsa-miR-30b-5p, hsa-miR-30c-5p, hsa-miR-30d-5p, hsa-miR-31-3p, hsa-miR-31-5p,
hsa-miR-3144-3p, hsa-miR-32-5p, hsa-miR-320a-3p, hsa-miR-320b, hsa-miR-324-3p, hsa-miR-324-5p, hsa-miR-330-3p, hsa-miR-331-3p, hsa-miR-335-5p, hsa-miR-338-3p, hsa-miR-339-5p, hsa-miR-342-3p, hsa-miR-342-5p, hsa-miR-345-5p, hsa-miR-34a-5p, hsa-miR-34b-3p, hsa-miR-34b-5p, hsa-miR-34c-5p, hsa-miR-361-5p, hsa-miR-362-3p, hsa-miR-363-3p, hsa-miR-365a-3p, hsa-miR-372-3p, hsa-miR-374a-5p, hsa-miR-374b-5p,
hsa-miR-375-3p, hsa-miR-376a-3p, hsa-miR-378a-3p, hsa-miR-380-5p, hsa-miR-3929, hsa-miR-421, hsa-miR-423-3p, hsa-miR-423-5p, hsa-miR-424-5p, hsa-miR-425-5p, hsa-miR-429, hsa-miR-449a, hsa-miR-449b-5p, hsa-miR-449c-5p, hsa-miR-451a, hsa-miR-454-3p, hsa-miR-455-3p, hsa-miR-484, hsa-miR-485-5p, hsa-miR-500a-5p, hsa-miR-501-3p, hsa-miR-503-5p, hsa-miR-504-5p, hsa-miR-505-3p, hsa-miR-505-5p,
hsa-miR-515-3p, hsa-miR-519a-3p, hsa-miR-519b-3p, hsa-miR-519c-3p, hsa-miR-519d-3p, hsa-miR-519e-3p, hsa-miR-520a-3p, hsa-miR-520b-3p, hsa-miR-520h, hsa-miR-572, hsa-miR-590-3p, hsa-miR-605-5p, hsa-miR-608, hsa-miR-612, hsa-miR-615-3p, hsa-miR-639, hsa-miR-654-3p, hsa-miR-657, hsa-miR-663a, hsa-miR-675-5p, hsa-miR-7-5p, hsa-miR-744-5p, hsa-miR-766-3p, hsa-miR-877-3p, hsa-miR-877-5p,
hsa-miR-885-5p, hsa-miR-9-5p, hsa-miR-92a-3p, hsa-miR-92b-3p, hsa-miR-93-3p, hsa-miR-93-5p, hsa-miR-935, hsa-miR-942-5p, hsa-miR-96-5p, hsa-miR-98-5p, hsa-miR-99a-5p, hsa-miR-99b-5p
